laminin-1 complex
Homo sapiens, Harmonizome dataset COMPARTMENTS Text-mining Protein Localization Evidence Scores

A laminin complex composed of alpha1, beta1 and gamma1 polypeptide chains. (Gene Ontology, GO_0005606)

Set type: cellular component
Association: protein-cellular component associations from automated text-mining of biomedical literature
Measurement: association by text-mining

Genes (119):
- LAMB2 (laminin subunit beta 2)
- NID1 (nidogen 1)
- FN1 (fibronectin 1)
- LAMA1 (laminin subunit alpha 1)
- PHYH (phytanoyl-CoA 2-hydroxylase)
- DAG1 (dystroglycan 1)
- COL7A1 (collagen type VII alpha 1 chain)
- LAMA2 (laminin subunit alpha 2)
- ITGA6 (integrin subunit alpha 6)
- NID2 (nidogen 2)
- ITGA7 (integrin subunit alpha 7)
- FBLN1 (fibulin 1)
- TNC (tenascin C)
- FBLN2 (fibulin 2)
- RPSA (ribosomal protein SA)
- TINAGL1 (tubulointerstitial nephritis antigen like 1)
- LAMB1 (laminin subunit beta 1)
- LGALS3 (galectin 3)
- SEBOX (SEBOX homeobox)
- LAMA5 (laminin subunit alpha 5)
- PINX1 (PIN2 (TERF1) interacting telomerase inhibitor 1)
- LAMC1 (laminin subunit gamma 1)
- ITGB4 (integrin subunit beta 4)
- ITGA3 (integrin subunit alpha 3)
- MMP2 (matrix metallopeptidase 2)
- ITGB1 (integrin subunit beta 1)
- CD44 (CD44 molecule (IN blood group))
- FDCSP (follicular dendritic cell secreted protein)
- COL17A1 (collagen type XVII alpha 1 chain)
- CD151 (CD151 molecule (Raph blood group))
- MMP9 (matrix metallopeptidase 9)
- EPSTI1 (epithelial stromal interaction 1)
- LAMA3 (laminin subunit alpha 3)
- LACRT (lacritin)
- THBS1 (thrombospondin 1)
- ITGA1 (integrin subunit alpha 1)
- ECM1 (extracellular matrix protein 1)
- SOX17 (SRY-box transcription factor 17)
- PXN (paxillin)
- CDH1 (cadherin 1)
- PRAMEF12 (PRAME family member 12)
- NTN1 (netrin 1)
- ODAM (odontogenic, ameloblast associated)
- REG3A (regenerating family member 3 alpha)
- GATA6 (GATA binding protein 6)
- ITGA2 (integrin subunit alpha 2)
- AKT1 (AKT serine/threonine kinase 1)
- PDE8A (phosphodiesterase 8A)
- DCN (decorin)
- GPC2 (glypican 2)
- HOXD3 (homeobox D3)
- UTRN (utrophin)
- ITGA5 (integrin subunit alpha 5)
- FBN1 (fibrillin 1)
- MMP1 (matrix metallopeptidase 1)
- ADAT2 (adenosine deaminase tRNA specific 2)
- MMP14 (matrix metallopeptidase 14)
- TAC3 (tachykinin precursor 3)
- ACHE (acetylcholinesterase (Yt blood group))
- QRSL1 (glutaminyl-tRNA amidotransferase subunit QRSL1)
- MMP7 (matrix metallopeptidase 7)
- CD9 (CD9 molecule)
- BTC (betacellulin)
- JAG1 (jagged canonical Notch ligand 1)
- RRAS (RAS related)
- SLC9A1 (solute carrier family 9 member A1)
- MATN2 (matrilin 2)
- VCL (vinculin)
- SOX10 (SRY-box transcription factor 10)
- IGHV3-30 (immunoglobulin heavy variable 3-30)
- SI (sucrase-isomaltase)
- LAD1 (ladinin 1)
- PLAU (plasminogen activator, urokinase)
- CITED1 (Cbp/p300 interacting transactivator with ED-rich tail 1)
- IVL (involucrin)
- GNPDA1 (glucosamine-6-phosphate deaminase 1)
- NGF (nerve growth factor)
- MRPL49 (mitochondrial ribosomal protein L49)
- KCNJ10 (potassium inwardly rectifying channel subfamily J member 10)
- ALDH1A2 (aldehyde dehydrogenase 1 family member A2)
- VEGFA (vascular endothelial growth factor A)
- B4GALT6 (beta-1,4-galactosyltransferase 6)
- NUCLEOLIN (nucleolin multifunctional protein)
- TNS1 (tensin 1)
- FBN2 (fibrillin 2)
- CXCL14 (C-X-C motif chemokine ligand 14)
- TIMP2 (TIMP metallopeptidase inhibitor 2)
- SEMA7A (semaphorin 7A (JohnMiltonHagen blood group))
- BGLAP (bone gamma-carboxyglutamate protein)
- PTPRO (protein tyrosine phosphatase receptor type O)
- CITED2 (Cbp/p300 interacting transactivator with ED-rich tail 2)
- RUNX2 (RUNX family transcription factor 2)
- VPREB1 (V-set pre-B cell surrogate light chain 1)
- MUSK (muscle associated receptor tyrosine kinase)
- GATA4 (GATA binding protein 4)
- BMP6 (bone morphogenetic protein 6)
- PBK (PDZ binding kinase)
- STYK1 (STY kinase 1)
- LAMA4 (laminin subunit alpha 4)
- ATR (ATR checkpoint kinase)
- ITGB8 (integrin subunit beta 8)
- MMP19 (matrix metallopeptidase 19)
- FAP (fibroblast activation protein alpha)
- MS4A1 (membrane spanning 4-domains A1)
- B3GAT1 (beta-1,3-glucuronyltransferase 1)
- SCGB1D1 (secretoglobin family 1D member 1)
- SDC2 (syndecan 2)
- FGF2 (fibroblast growth factor 2)
- FSCN1 (fascin actin-bundling protein 1)
- EREG (epiregulin)
- MED28 (mediator complex subunit 28)
- INS (insulin)
- MMP16 (matrix metallopeptidase 16)
- SMC3 (structural maintenance of chromosomes 3)
- DMD (dystrophin)
- MMP20 (matrix metallopeptidase 20)
- LRPAP1 (LDL receptor related protein associated protein 1)
- EDA (ectodysplasin A)
- FSCN3 (fascin actin-bundling protein 3)
